Organism: Homo sapiens
Source: Enrichr library GWAS Catalog 2025
Set type: genes mapped to variants associated with a trait
Resource: https://www.ebi.ac.uk/gwas

Genes (18):
B3GNT6, COLEC10, RFC5, RDH14, ZBTB38, KCNS3, TNFRSF11B, SPRY4, CNTFR, NDFIP1, ASCC1, TBX15, ZNF438, MIGA1, IZUMO3, ELAVL2, SPAG17, TAFA4

Gene list: PHYSIOLOGICAL TRAITS
